# glutamyl-tRNA aminoacylation

Organism: Pseudomonas aeruginosa PAO1
Source: Gene Ontology annotations
Aspect: biological process
Evidence codes: IBA biological aspect of ancestor; IEA electronic annotation

The process of coupling glutamate to glutamyl-tRNA, catalyzed by glutamyl-tRNA synthetase. The glutamyl-tRNA synthetase is a class-I synthetase. The activated amino acid is transferred to the 2'-OH group of a glutamic acid-accetping tRNA. The 2'-O-aminoacyl-tRNA will ultimately migrate to the 3' position via transesterification.

Genes annotated directly (3):
- glnS (glutamine--tRNA ligase): involved in, IEA
- gltX (glutamate--tRNA ligase): involved in, IEA; IBA
- PA4724 (glutamyl-Q tRNA(Asp) synthetase): involved in, IEA; IBA

Identifier: GO:0006424
Parent terms: is a tRNA aminoacylation for protein translation
